Organism: Homo sapiens
Source: GenCC gene-disease validity submissions

Genes (1):
- GRIN1 (glutamate ionotropic receptor NMDA type subunit 1): moderate (autosomal dominant, Ambry Genetics); strong (autosomal dominant, Labcorp Genetics (formerly Invitae)) PMID:19142228 PMID:21376300; definitive (autosomal dominant, G2P) PMID:23934111 PMID:25864721; strong (autosomal dominant, PanelApp Australia) PMID:27164704 PMID:28051072

Disease: neurodevelopmental disorder with or without hyperkinetic movements and seizures, autosomal dominant
Identifier: MONDO:0013655
